Pyruvate decarboxylase deficiency
Homo sapiens, Enrichr library Rare Diseases GeneRIF Gene Lists

Set type: genes associated with a disease
Resource: https://www.ncbi.nlm.nih.gov/gene/about-generif

Genes (25):
- BOLA3 (bolA family member 3)
- DLAT (dihydrolipoamide S-acetyltransferase)
- DLD (dihydrolipoamide dehydrogenase)
- ECHS1 (enoyl-CoA hydratase, short chain 1)
- EXOSC3 (exosome component 3)
- HIBCH (3-hydroxyisobutyryl-CoA hydrolase)
- HIF1A (hypoxia inducible factor 1 subunit alpha)
- KCNQ2 (potassium voltage-gated channel subfamily Q member 2)
- LIPT1 (lipoyltransferase 1)
- MT-ND3 (mitochondrially encoded NADH dehydrogenase 3)
- NDUFV2 (NADH:ubiquinone oxidoreductase core subunit V2)
- PCDH19 (protocadherin 19)
- PDHA1 (pyruvate dehydrogenase E1 subunit alpha 1)
- PDHB (pyruvate dehydrogenase E1 subunit beta)
- PDHX (pyruvate dehydrogenase complex component X)
- PDK4 (pyruvate dehydrogenase kinase 4)
- PKLR (pyruvate kinase L/R)
- PKM (pyruvate kinase M1/2)
- SCN1A (sodium voltage-gated channel alpha subunit 1)
- SCN2A (sodium voltage-gated channel alpha subunit 2)
- SCN8A (sodium voltage-gated channel alpha subunit 8)
- SLC39A8 (solute carrier family 39 member 8)
- SLC9A6 (solute carrier family 9 member A6)
- SRSF2 (serine and arginine rich splicing factor 2)
- STXBP1 (syntaxin binding protein 1)
